Disease: 46,XY sex reversal 2
Species: Danio rerio
Database: Alliance of Genome Resources disease annotations
Description: A 46 XY sex reversal characterized by an XY karyotype, phenotypically female genitalia and failure to develop secondary sexual characteristics at puberty including menstruation that has material basis in hemizygous duplication of the NR0B1 gene on chromosome Xp21.2.
Identifier: DOID:0111777
Synonyms: 46XY sex reversal 2, dosage-sensitive; 46,XY sex reversal, DAX1-related; dosage-sensitive sex reversal; DSS; SRXY2
Parent terms: is a X-linked monogenic disease; is a 46,XY complete gonadal dysgenesis
Evidence codes: IEA electronic annotation

Associated genes (1):
- nr0b1 (nuclear receptor subfamily 0, group B, member 1): implicated via orthology, IEA based on NR0B1 (Hsa)
